microRNA set: RNMT
Species: Homo sapiens
Database: miEAA, NPInter precursor

microRNAs (2):
hsa-mir-216b, hsa-mir-320a
